Organism: Homo sapiens
Source: ENCORI (starBase), predicted sites supported by Argonaute CLIP-seq

Targets (2001):
AAK1, AASDHPPT, ABAT, ABCA1, ABCC5, ABHD10, ABHD17B, ABHD17C, ABHD2, ABHD5, ABI2, ABL2, ABRAXAS1, ABTB2, AC004593.2, AC008575.1, AC021087.5, AC027644.4, AC093884.1, AC098850.3, AC118553.2, AC124312.1, ACBD3, ACSL3, ACSL4,
ACTR2, ACVR1B, ACVR2B, ACYP2, ADAM10, ADAM22, ADAMTS12, ADAMTS5, ADCY7, ADGRG6, ADGRL2, ADGRL4, ADH5, ADIPOR2, ADO, ADRB1, AEBP2, AFAP1, AFF4, AGFG1, AGO1, AGO4, AGPS, AGTPBP1, AK2,
AKAP1, AKAP11, AKAP13, AKIRIN2, AL096711.2, AL138752.2, AL139300.1, AL353671.1, AL445685.3, ALCAM, ALDH1A3, ALDH1B1, ALG10, ALG13, ALG8, ALS2, AMMECR1, AMPD3, ANK3, ANKIB1, ANKMY2, ANKRD1, ANKRD11, ANKRD12, ANKRD17,
ANKRD28, ANKRD33B, ANKRD50, ANKRD52, ANKS1A, ANP32E, ANTXR1, ANTXR2, AP1G1, AP1M1, AP1S1, AP1S2, AP1S3, AP3D1, AP3M1, AP3M2, AP3S1, APH1A, APLP2, APOOL, APP, APPBP2, APPL1, APPL2, AQR,
ARAP2, ARF1, ARF3, ARHGAP12, ARHGAP18, ARHGAP29, ARHGAP42, ARHGAP5, ARHGDIB, ARHGEF3, ARHGEF40, ARID1A, ARID2, ARID4B, ARID5B, ARL13B, ARL5B, ARL6IP6, ARL8A, ARL8B, ARMC1, ARNT, ARPC4, ARPP21, ARRDC3,
ARRDC4, ASAP1, ASAP2, ASB7, ASH1L, ATAD2B, ATF2, ATF7IP, ATG101, ATG12, ATL2, ATP11B, ATP1B1, ATP1B2, ATP2A2, ATP2B1, ATP2B2, ATP2C1, ATP5F1E, ATP5MC2, ATP5MC3, ATP5MJ, ATP6AP2, ATP6V1A, ATP6V1C1,
ATP8A1, ATP9A, ATRX, ATXN1, ATXN7L3B, AUTS2, AVPI1, AXIN2, AXL, AZIN1, B3GALNT2, B4GALT1, BACE1, BACH1, BAG1, BAZ1A, BAZ2B, BBC3, BBS7, BBX, BCAT1, BCL10, BCL11B, BCL2, BCL2L11,
BCL7B, BCL9, BCL9L, BCLAF1, BCLAF3, BCOR, BET1L, BICC1, BICD2, BICRA, BID, BIRC3, BLOC1S6, BLTP3A, BMAL2, BMPR1A, BMPR1B, BNIP2, BNIP3L, BPTF, BRCC3, BRD3, BRINP1, BRPF1, BTAF1,
BTBD3, BTBD7, BTG2, BTG3, BUB3, BZW1, C12orf76, C1D, C1orf198, C1orf52, C21orf91, C2CD5, C4orf46, C5orf15, C5orf24, C6orf62, C8orf76, C9orf72, CA12, CAAP1, CACNA1D, CACNB2, CACUL1, CADM2, CADM3,
CALCRL, CALM1, CALU, CAMK1D, CAMK2D, CAMK2N1, CAMSAP1, CAMSAP2, CAMTA2, CAND1, CAP2, CAPN7, CAPRIN2, CAPZA2, CARD8, CARNMT1, CASP10, CASP3, CAST, CASTOR2, CAV2, CBFA2T2, CBFB, CBL, CBLN4,
CBR4, CBX1, CBX3, CBX4, CBX5, CCDC106, CCDC117, CCDC186, CCDC43, CCDC47, CCDC6, CCDC68, CCDC71L, CCDC85A, CCDC85C, CCDC88A, CCDC93, CCN3, CCND2, CCND3, CCNF, CCNJL, CCNT2, CCNY, CCPG1,
CCSAP, CCSER2, CCT5, CCT6A, CD109, CD164, CD2AP, CD2BP2, CD48, CD55, CD81, CDC14A, CDC27, CDC40, CDC42EP3, CDC50A, CDCA4, CDH1, CDH2, CDH5, CDIP1, CDK17, CDK19, CDK2AP1, CDK6,
CDKN1A, CDYL, CEBPA, CELF2, CELF4, CEMIP2, CENPU, CEP170B, CEP350, CEP43, CEP55, CEP97, CFAP97, CGGBP1, CGN, CHAF1B, CHAMP1, CHD1, CHD6, CHD7, CHMP4B, CHN2, CHP1, CHST3, CHSY1,
CIAPIN1, CILP, CKAP4, CKAP5, CKS2, CLASP2, CLDND1, CLEC16A, CLIC4, CLIP4, CLK1, CMBL, CMIP, CMTM6, CMTM8, CNEP1R1, CNKSR2, CNN3, CNOT1, CNOT12, CNOT6L, CNOT7, CNOT8, CNST, COL12A1,
COL5A2, COMMD2, COQ10B, CORO1C, COTL1, COX10, COX7C, CPD, CPE, CPNE8, CPS1, CPSF2, CPSF6, CRBN, CREB1, CREB3L1, CREB3L2, CREBBP, CREBRF, CREBZF, CREM, CRIM1, CRYZ, CS, CSF1,
CSGALNACT2, CSMD1, CSNK1A1, CSNK1D, CSPP1, CSRNP3, CSRP2, CTBP1, CTDSPL, CTDSPL2, CTH, CTSA, CTSS, CUL3, CUX1, CXCL10, CXCL2, CXCL6, CXCR4, CXXC5, CYB561, CYB5B, CYBRD1, CYCS, CYP51A1,
DAAM1, DAAM2, DAB2IP, DAG1, DAPK1, DAZAP2, DBR1, DBT, DCAF10, DCAF16, DCAF7, DCBLD2, DCP1A, DCP2, DCTN2, DCUN1D3, DDIAS, DDIT4, DDX17, DDX3X, DDX54, DDX6, DENND11, DENND3, DENND4C,
DENND5A, DENND6A, DERL1, DESI1, DGCR2, DHTKD1, DHX15, DIAPH1, DICER1, DIDO1, DIMT1, DIP2B, DIPK2A, DIRAS2, DIS3, DIXDC1, DKK1, DLG1, DLG5, DLX1, DMD, DNAAF9, DNAJA1, DNAJB12, DNAJB14,
DNAJC10, DNAJC21, DNAJC5, DNAJC6, DNAJC7, DNM2, DNM3, DNMT1, DNMT3A, DOCK4, DOK6, DPP8, DPY19L1, DR1, DRAM1, DSN1, DST, DSTYK, DUSP1, DUSP18, DUSP5, DVL1, DYNC1I2, DYNC1LI2, DYNLL2,
DYRK2, E2F3, E2F7, EBAG9, EDC3, EDEM1, EDEM3, EEA1, EEIG2, EFCAB14, EFEMP1, EFNB2, EFR3A, EHMT1, EID2, EIF1AD, EIF2AK2, EIF2AK3, EIF2S1, EIF4E, EIF4G2, EIF5B, ELF1, ELOVL5, EMC1,
EMC10, EMCN, EML4, EMP1, EMP2, EMSY, ENAH, ENPP2, ENPP4, ENPP5, EP300, EPAS1, EPB41L3, EPG5, EPHA5, EPM2AIP1, ERBIN, ERH, ERLEC1, ERLIN1, ERO1A, ERRFI1, ESR1, ESRP1, ESYT2,
ETF1, ETNK1, ETNPPL, ETS1, ETV1, EVI5, EWSR1, EZH2, F2R, FAABTP, FADS2, FAM110B, FAM117A, FAM120A, FAM168A, FAM171B, FAM174A, FAM199X, FAM222B, FAM241A, FAM76B, FAM81A, FAM8A1, FAM91A1, FANCI,
FASN, FAT4, FBN1, FBN2, FBXL16, FBXL18, FBXL19, FBXL3, FBXO11, FBXO28, FBXO45, FBXW11, FBXW7, FEM1B, FEM1C, FERMT2, FGA, FGF12, FGF2, FGF5, FGF9, FGR, FHL1, FIGNL2, FILIP1L,
FKBP14, FLCN, FLNB, FLRT2, FLRT3, FLT1, FLVCR1, FMN2, FMNL3, FMR1, FN1, FNBP1, FNDC3A, FNDC3B, FOS, FOSL2, FOXF1, FOXG1, FOXO1, FOXO3, FOXP1, FOXP2, FOXQ1, FRMD6, FRY,
FRYL, FST, FSTL1, FUBP3, FYTTD1, FZD3, FZD4, FZD6, G2E3, G3BP1, G3BP2, GAB1, GABARAPL1, GABBR2, GABPB1, GABRA1, GABRB2, GALNT1, GALNT2, GALNT7, GAN, GASK1B, GATD1, GATM, GBE1,
GCLC, GCNT1, GDAP2, GDE1, GDI1, GFPT1, GFPT2, GFRA1, GIMAP1, GJA1, GLCCI1, GLCE, GLI3, GLIS3, GLRX5, GMCL1, GMFB, GNA13, GNAI3, GNAQ, GNB1, GNB4, GNG12, GNL3L, GNPDA2,
GNPNAT1, GOLGA1, GOLGA4, GOLGA8B, GOLM2, GOLT1B, GORASP2, GPCPD1, GPM6B, GPR155, GPRASP1, GPRC5A, GPSM2, GPX8, GRB10, GRIA4, GRM5, GSK3B, GSTCD, GTF2A1, GTF3C1, GXYLT1, H2AZ1, H2AZ2, HACD2,
HACD3, HAPLN1, HAPSTR1, HAUS8, HDGF, HDGFL3, HEATR5B, HEG1, HELZ, HERPUD1, HES4, HEY1, HHEX, HIF1A, HIPK1, HIPK2, HIVEP1, HMCN1, HMG20A, HMGA2, HMGB2, HMGCR, HMGXB4, HNRNPA1, HNRNPA2B1,
HNRNPA3, HNRNPAB, HNRNPC, HNRNPDL, HNRNPF, HNRNPH3, HNRNPK, HNRNPU, HNRNPUL2, HOXA9, HOXB9, HP1BP3, HPS3, HS6ST2, HSP90AA1, HSP90B1, HSPE1-MOB4, HSPH1, HTD2, HTRA3, HUS1, HVCN1, HYCC2, ICMT, ID4,
IDH2, IDH3A, IFIT1, IFT54, IGF1R, IGFBP1, IGFBP5, IGIP, IKZF2, IL1R1, IL1RAP, IL2RB, IL6ST, ILF3, IMPA1, IMPACT, INA, INIP, INO80, INO80D, INPP5A, INSIG1, INSIG2, INSM1, INSR,
INTS14, IPMK, IPO11, IPO4, IPO7, IPO8, IQCJ-SCHIP1, IQSEC1, IREB2, IRF2BP2, IRF2BPL, IRS2, IRX2, ISOC1, ITCH, ITGA2, ITGA3, ITGA6, ITGAV, ITGB1, ITGB8, ITM2B, ITPR1, ITPRID2, ITPRIPL2,
ITSN1, JAK1, JAK2, JAM3, JCAD, JDP2, JMY, JOSD1, JPH1, JPT1, JUN, KALRN, KAT6A, KAT7, KBTBD2, KBTBD3, KBTBD8, KCNB1, KCNC2, KCNC4, KCNG3, KCTD10, KCTD12, KCTD7, KDM3A,
KDM5A, KDM5B, KDM6B, KIAA0408, KIAA1549, KIAA1671, KIDINS220, KIF11, KIF13A, KIF1B, KIF2A, KIF3A, KIF5B, KIF5C, KIT, KITLG, KLC1, KLF10, KLF12, KLF15, KLF2, KLF3, KLF9, KLHL13, KLHL24,
KLHL28, KLHL4, KLHL8, KMT2A, KMT2C, KMT2D, KMT2E, KPNA2, KPNA5, KPNA6, KPNB1, KRAS, KRR1, KRT80, KTI12, LAMC1, LAPTM4B, LARP1, LARP4, LARP4B, LBR, LCLAT1, LCOR, LCP1, LDAF1,
LDLR, LDLRAD4, LEPROTL1, LGALS8, LGALSL, LGR4, LIMA1, LIMCH1, LIMK2, LIN28B, LIN54, LMO4, LNPEP, LNPK, LNX2, LONRF1, LONRF2, LPAR1, LPCAT1, LPGAT1, LPIN1, LPL, LPP, LRCH2, LRIF1,
LRP6, LRRC19, LRRC58, LRRC8B, LRRFIP1, LSM14A, LSM14B, LSS, LTAP1, LTBP2, LUC7L2, LUC7L3, LYPLA1, LYRM2, LYRM7, LZIC, LZTS2, LZTS3, M6PR, MACIR, MAD2L1BP, MADD, MAEA, MAF, MAFK,
MAGEH1, MAGI2, MAK16, MAML1, MAML3, MAN1A2, MANBAL, MANEA, MANF, MAP1B, MAP1LC3B, MAP2K4, MAP3K1, MAP3K11, MAP3K14, MAP3K4, MAP3K5, MAP3K7, MAP4, MAP4K3, MAP7D1, MAPK1, MAPK10, MAPK14, MAPK1IP1L,
MAPK6, MAPK8, MAPRE1, MARCHF6, MARCHF7, MARCKSL1, MARK1, MASTL, MAT2A, MBD2, MBNL1, MBNL2, MBNL3, MBTPS2, MCC, MCFD2, MCL1, MCM8, MCMBP, MDH2, MEAF6, MECOM, MECP2, MED13, MED14,
MED6, MEF2A, MEF2D, MEGF10, MEGF9, MET, METAP1, METTL2A, MEX3B, MFAP3, MFN1, MFSD6, MGAT4A, MGRN1, MIA2, MICALL1, MICOS10, MID1IP1, MIDEAS, MIDN, MIER1, MIGA1, MINDY2, MITF, MKRN2,
MLEC, MLLT10, MMADHC, MMGT1, MMP2, MMP3, MMS22L, MNT, MNX1, MOB1A, MOB4, MON2, MORC3, MORC4, MOSMO, MPC2, MPDZ, MPHOSPH6, MPP7, MPZL1, MRFAP1L1, MRGBP, MRPL19, MRPL30, MRPL35,
MRPL42, MRPS10, MRPS16, MRPS25, MRS2, MRTFB, MSANTD3-TMEFF1, MSANTD4, MSH6, MSI2, MSMO1, MSRB3, MTCL1, MTCL2, MTDH, MTF1, MTF2, MTMR1, MTMR2, MTMR9, MTSS2, MTUS1, MTX3, MXD1, MYCBP,
MYCBP2, MYCN, MYH10, MYO1E, MYO5A, MYO6, MYO9A, MYO9B, MYZAP, NAA15, NAA20, NAA25, NAA30, NAB1, NABP1, NACC1, NACC2, NADK2, NAE1, NAMPT, NAP1L1, NAP1L3, NAPB, NARS1, NBN,
NCAM2, NCBP2, NCKAP1, NCOA3, NCOA4, NDFIP1, NDRG2, NDRG4, NDUFB5, NDUFS1, NDUFV2, NEBL, NECAB1, NECTIN1, NEDD4, NEDD9, NEFL, NEGR1, NEK4, NEK7, NEMF, NET1, NETO2, NEXN, NF1,
NFAT5, NFATC2IP, NFE2L2, NFIA, NFIB, NHLRC2, NHLRC3, NID2, NIF3L1, NIN, NIP7, NIPA1, NIPBL, NKAPD1, NKIRAS1, NLK, NMD3, NME7, NMI, NOM1, NOTCH1, NPAT, NPNT, NPPA, NPTN,
NPTX1, NPY1R, NR1D2, NR2F2, NR3C1, NR5A2, NRBP2, NRCAM, NRP1, NSD1, NSD2, NSG1, NSG2, NUDCD1, NUDT11, NUDT19, NUDT21, NUFIP2, NUP160, NUP210, NUP62, OAS2, OGA, OLR1, ONECUT2,
OPA3, OSBPL9, OSR2, OSTM1, OTUD1, OTUD3, OTUD4, OTULIN, OXCT1, OXSR1, PABPC1L2A, PABPC1L2B, PACSIN2, PAFAH1B1, PAIP2, PAK2, PALS1, PAM, PAN2, PANK3, PARD6B, PARVA, PAXBP1, PBK, PBRM1,
PBX3, PBXIP1, PCDH10, PCDH18, PCDHGA1, PCDHGA10, PCDHGA11, PCDHGA12, PCDHGA2, PCDHGA3, PCDHGA4, PCDHGA5, PCDHGA6, PCDHGA7, PCDHGA8, PCDHGA9, PCDHGB1, PCDHGB2, PCDHGB3, PCDHGB4, PCDHGB5, PCDHGB6, PCDHGB7, PCDHGC3, PCDHGC4,
PCDHGC5, PCGF2, PCGF3, PCGF5, PDCD10, PDCD6, PDCD6IP, PDE4D, PDE7A, PDHX, PDIK1L, PDP1, PDP2, PDS5A, PDS5B, PEAK1, PEDS1-UBE2V1, PEG10, PELI1, PER2, PERP, PEX5L, PFN2, PGAP1, PGGT1B,
PGM2L1, PGM3, PGR, PGRMC2, PHACTR2, PHACTR3, PHACTR4, PHC3, PHF13, PHF20L1, PHF3, PHF6, PHLDA1, PHLDB2, PHTF2, PHYHIP, PI15, PIEZO1, PIGK, PIGM, PIK3AP1, PIK3C2A, PIK3R1, PIKFYVE, PIM1,
PIP5K1C, PISD, PITPNB, PITX1, PJA2, PKD2, PKN2, PKP2, PLAG1, PLAT, PLD1, PLEKHA1, PLEKHB2, PLEKHM3, PLN, PLPP3, PLXNA1, PLXNA2, PLXNB2, PMM2, PMP22, PNKD, PNRC1, PODXL, POLE3,
POLH, POLK, POLR1F, POLR2K, POMP, POPDC1, POU2F1, PPARA, PPARGC1B, PPAT, PPFIA1, PPFIBP1, PPIL4, PPIP5K2, PPM1L, PPP1CB, PPP1CC, PPP1R12A, PPP1R12B, PPP1R13B, PPP1R15B, PPP1R2, PPP2CA, PPP2R1B, PPP2R2A,
PPP2R5A, PPP2R5E, PPP3CA, PPP3CB, PPP3R1, PPP4R1, PPP4R2, PPP6C, PPTC7, PRELID3B, PRICKLE1, PRICKLE2, PRKAA1, PRKACB, PRKAR1A, PRKAR2A, PRKCE, PRKD3, PRKX, PRLR, PRNP, PROSER1, PROX1, PRP4K, PRPF38A,
PRPF38B, PRPF40A, PRR15, PRRC1, PRRC2C, PRRG1, PRRX1, PRSS16, PRTG, PSAP, PSAT1, PSD3, PSMB1, PSMD3, PSME4, PTAR1, PTBP3, PTCD3, PTCH1, PTGFRN, PTGS2, PTK2, PTPN13, PTPN18, PTPN9,
PTPRA, PTPRJ, PTPRU, PTTG1IP, PTX3, PUM1, PUM2, PURA, PURB, PUS10, PUS7L, PXN, PYGO1, QKI, QSER1, RAB11A, RAB11FIP1, RAB11FIP4, RAB14, RAB18, RAB21, RAB22A, RAB28, RAB31, RAB39B,
RAB3B, RAB3GAP1, RAB3GAP2, RAB4A, RAB5B, RAB8B, RABEP1, RABGEF1, RAC1, RAD1, RAD21, RAD23B, RAD9A, RAI1, RALBP1, RALGAPB, RANBP9, RAP1A, RAP2B, RAP2C, RASA1, RASA2, RASAL2, RASGEF1A, RASL11B,
RB1, RBBP7, RBBP9, RBFOX2, RBL2, RBM12B, RBM22, RBM23, RBM24, RBM25, RBM26, RBM27, RBMS1, RBMS3, RBPJ, RBPMS, RBSN, RC3H2, RCN2, RCOR1, RDH10, REL, RELL1, RELN, RETREG2,
REV1, REV3L, RFC1, RFC5, RFK, RFX7, RGL1, RGMA, RGS1, RGS5, RHOA, RHOD, RHOQ, RHOU, RICTOR, RIGI, RIMS3, RIN2, RIPOR2, RIT1, RLF, RMND5A, RMND5B, RNASE1, RNF11,
RNF111, RNF114, RNF125, RNF139, RNF141, RNF145, RNF152, RNF19A, RNF2, RNF213, RNF41, RNF44, RNPS1, RO60, ROBO2, ROCK2, RORA, RPL37, RPL38, RPL7L1, RPP14, RPRD1A, RPS23, RPS6KA2, RPS6KA3,
RPS6KB1, RPUSD1, RREB1, RRM2, RRM2B, RRP1B, RSBN1L, RSF1, RSRP1, RTF1, RTL6, RTN4, RUFY3, RUNX1, RUNX3, RYBP, SACM1L, SALL1, SAP18, SARM1, SASS6, SATB1, SAV1, SCAF4, SCAMP1,
SCARB2, SCD, SCG3, SCHIP1, SCN1A, SCRIB, SDAD1, SDC1, SDC2, SDC4, SDHD, SEC24C, SEC62, SECISBP2L, SEL1L, SELENOI, SELENOT, SENP2, SEPTIN11, SEPTIN2, SERBP1, SERINC3, SESN2, SESN3, SESTD1,
SET, SETD3, SETD5, SETD7, SFPQ, SFT2D3, SGIP1, SGK1, SGMS2, SGPL1, SH2B3, SH2D3C, SH3BP5, SH3D19, SH3GLB1, SH3PXD2A, SHANK2, SHANK3, SHB, SHCBP1, SHROOM3, SHTN1, SIK1, SIK2, SIK3,
SIN3A, SINHCAF, SIX4, SKAP2, SKP1, SLC12A2, SLC12A6, SLC15A4, SLC16A1, SLC17A5, SLC17A9, SLC20A2, SLC22A17, SLC23A2, SLC25A27, SLC25A3, SLC25A36, SLC25A44, SLC26A2, SLC29A2, SLC30A7, SLC30A9, SLC35A2, SLC35A3, SLC35A5,
SLC35B4, SLC35E3, SLC35F2, SLC35F5, SLC37A4, SLC38A1, SLC38A2, SLC39A10, SLC39A14, SLC39A6, SLC39A9, SLC41A1, SLC44A1, SLC4A4, SLC4A7, SLC6A14, SLC71A1, SLC7A11, SLC7A2, SLITRK5, SLK, SLMAP, SMAD1, SMAD5, SMARCA1,
SMARCA4, SMARCA5, SMC3, SMC4, SMCHD1, SMCO4, SMG1, SMIM12, SMIM15, SMIM8, SNIP1, SNN, SNRK, SNRNP48, SNRPN, SNTB2, SNURF, SNX10, SNX16, SNX24, SNX9, SOBP, SOCS1, SOCS5, SOCS6,
SOD1, SORBS1, SORBS2, SORL1, SORT1, SOS2, SOWAHC, SOX2, SOX4, SOX5, SOX6, SOX9, SP4, SPAG1, SPAG9, SPART, SPAST, SPATA2, SPCS3, SPIN4, SPOCK1, SPOCK3, SPRED1, SPRING1, SPRTN,
SPRY4, SPRYD4, SPTAN1, SPTBN1, SQSTM1, SREBF2, SREK1IP1, SRP19, SRRM4, SRSF1, SRSF10, SRSF11, SRSF4, SS18, SSBP2, SSH1, SSR3, SSU72, SSX2IP, ST18, ST3GAL6, ST6GALNAC3, ST8SIA3, STAC2, STAG2,
STAMBP, STARD13, STAU1, STAU2, STC1, STEAP2, STEAP3, STIM2, STK3, STK38L, STK4, STMN1, STMN3, STOX2, STRN3, STX16, STX6, STXBP3, STXBP5L, SUB1, SUCLG2, SUCO, SUMO3, SUPT16H, SV2A,
SVIP, SYBU, SYNCRIP, SYNJ2, SYNJ2BP, SYPL1, SYT11, SYT13, SYT4, TAB2, TAF1D, TAF3, TAF4, TANC1, TANK, TAOK1, TATDN3, TBC1D2B, TBC1D5, TBC1D9B, TBL1XR1, TBX1, TCF12, TCF4, TCTA,
TDG, TEAD1, TECPR2, TEDC2, TEK, TENM1, TENT2, TENT4A, TENT4B, TENT5A, TES, TET2, TET3, TEX2, TEX261, TFAP4, TFRC, TGFA, TGFBR1, TGFBR2, TGIF1, TGIF2, THAP5, THBS1, THBS2,
TIA1, TIMELESS, TIMM23, TIMP3, TJP1, TLE1, TLE4, TLK1, TLL1, TM2D2, TM9SF3, TMBIM4, TMCC1, TMED10, TMED2, TMED5, TMED7, TMED7-TICAM2, TMEFF1, TMEM106B, TMEM109, TMEM121B, TMEM123, TMEM165, TMEM167A,
TMEM181, TMEM245, TMEM248, TMEM263, TMEM268, TMEM33, TMEM38B, TMEM41B, TMEM47, TMEM51, TMEM59, TMEM65, TMEM69, TMEM87A, TMEM87B, TMEM9B, TMF1, TMOD3, TMSB4X, TMTC2, TMTC3, TMX1, TMX4, TNFAIP1, TNFRSF10D,
TNFRSF21, TNFSF11, TNKS, TNKS2, TNPO1, TNRC6A, TNRC6B, TNS3, TOMM20, TOMM5, TOMM70, TOP1, TOP2A, TP53INP1, TP53INP2, TPD52, TPI1, TPM4, TRA2A, TRAF2, TRAK1, TRAM2, TRAPPC6B, TRAPPC8, TRIB1,
TRIM13, TRIM2, TRIM22, TRIM23, TRIM24, TRIM33, TRIM37, TRIM44, TRIM5, TRIO, TRIQK, TRNP1, TRUB1, TSC22D1, TSC22D2, TSLIG2, TSLIG3A, TSN, TSPAN13, TSPAN3, TSPYL1, TSPYL2, TTC3, TTLL7, TTPAL,
TULP4, TUSC2, TVP23B, TVP23C, TXLNG, TXNDC12, TXNDC17, UBAP2, UBE2D1, UBE2D2, UBE2D3, UBE2E1, UBE2E2, UBE2G1, UBE2H, UBE2N, UBE2Q2, UBE2V1, UBE2V2, UBE2W, UBE2Z, UBE3A, UBE4A, UBN2, UBQLN1,
UBQLN2, UBR3, UBR5, UBXN2B, UCK2, UHMK1, UHRF1, UHRF2, UQCRH, URGCP, URI1, USF3, USP13, USP14, USP22, USP25, USP30, USP31, USP32, USP42, USP47, USP6, USP6NL, VAMP3, VANGL1,
VCL, VEZF1, VGLL4, VKORC1L1, VMA21, VPS13D, VPS35, VPS37B, VSTM2A, VTI1B, WAC, WASHC4, WASL, WDFY3, WDR1, WDR26, WDR35, WDR37, WDR47, WDR82, WEE1, WNT5A, WSB1, WTAP, WWTR1,
XIAP, XPO4, XPO7, XRN1, XYLT1, YAE1, YAF2, YKT6, YLPM1, YOD1, YPEL2, YRDC, YTHDC1, YTHDC2, YTHDF3, YWHAG, YWHAQ, YWHAZ, ZBED4, ZBTB1, ZBTB10, ZBTB18, ZBTB20, ZBTB21, ZBTB33,
ZBTB34, ZBTB38, ZBTB41, ZBTB44, ZBTB45, ZBTB5, ZC2HC1A, ZC3H12C, ZC3H4, ZC3H6, ZC3H7B, ZCCHC10, ZCCHC14, ZCCHC2, ZCCHC3, ZDHHC20, ZEB1, ZEB2, ZFAND5, ZFHX3, ZFHX4, ZFP36L2, ZFR, ZFX, ZFYVE16,
ZFYVE21, ZHX1, ZMAT3, ZMIZ1, ZMYM2, ZMYM4, ZNF106, ZNF107, ZNF12, ZNF141, ZNF148, ZNF207, ZNF217, ZNF226, ZNF24, ZNF260, ZNF281, ZNF350, ZNF365, ZNF367, ZNF407, ZNF417, ZNF436, ZNF507, ZNF512B,
ZNF514, ZNF518A, ZNF532, ZNF559, ZNF587, ZNF597, ZNF609, ZNF618, ZNF627, ZNF638, ZNF664, ZNF704, ZNF714, ZNF721, ZNF746, ZNF770, ZNF772, ZNF783, ZNF792, ZNF800, ZNF804A, ZNF827, ZNRF2, ZNRF3, ZRANB2,
ZZZ3

microRNA: hsa-miR-582-5p
